channel regulator activity
Saccharomyces cerevisiae S288C, Gene Ontology annotations

Binds to and modulates the activity of a channel. A channel catalyzes energy-independent facilitated diffusion, mediated by passage of a solute through a transmembrane aqueous pore or channel.

Identifier: GO:0016247
Parent terms: is a transporter regulator activity
Aspect: molecular function
Evidence codes: IBA biological aspect of ancestor; IMP mutant phenotype; ISS sequence or structural similarity

Genes annotated directly (3):
- ASK10 (Ask10p): enables, IMP (has input FPS1) PMID:24298058
- MID1 (Mid1p): enables, IBA
- RGC1 (Rgc1p): enables, ISS (has input FPS1) PMID:24298058
